Organism: Homo sapiens
Source: Human Reference Atlas ASCT+B tables
Organ: kidney
References: PMID:31249312, PMCID:PMC6597610; https://doi.org/10.1038/s41467-019-10861-2; PMID:32358040; https://doi.org/10.1681/ASN.2020010071; PMID:31689386

Gene markers (6):
- INSRR (insulin receptor related receptor)
- SLC26A4 (solute carrier family 26 member 4)
- SLC4A9 (solute carrier family 4 member 9)
- TLDC2 (TBC/LysM-associated domain containing 2)
- SLC35F3 (solute carrier family 35 member F3)
- NTRK1 (neurotrophic receptor tyrosine kinase 1)

Cell type: Intercalated Cell Type B, kidney
Located in: Connecting Tubule; Collecting Duct
